# Pax1 (paired box 1)

Organism: Mus musculus
Source: DoRothEA, low-confidence levels D and E
Confidence scale: A (highest, curated) to E (lowest, predicted from motifs or co-expression)

Confidence E, positive mode of regulation (437):
Xpnpep1, Tex101, Ero1b, C1qtnf1, Fgf2, Try10, Tmem237, Adap1, Dot1l, Zfp980, Mtpap, Pcp2, Mical3, Kdm4c, Wdr64, Tmem65, Cd200r2, Ctu1, Mta1, Cd74, Xlr5a, Sfxn3, Sgsm2, Cenpi, Mrgprb2,
Amn, Trap1, Cyp2a12, Nfe2l2, Flrt1, Pnma3, Sytl2, Cwc22, Xtbd1, Mybpc1, Ldhal6b, Rph3a, Amigo3, Zfp943, Bud13, Grina, Fzr1, Nol12, Ptprc, Nlrc5, Ift88, Tspan31, Mrgpra9, Pnma5, Frem1,
Ctps1, Med27, Cep44, Npy, Tgfbr1, Fastkd2, Zfp989, Mrgprb1, Tmem132c, Chrdl1, Bfsp1, Rpl19, Il31, Usb1, Cp, Fam151b, Rin2, Zfp984, Nsun3, Mga, Erich1, Defb13, Pdcl2, Fbxo3, Dhdds,
Slfn2, Txndc9, Aadat, Clasp2, Snx25, Icam2, Cplx1, Slc35e2, Sntb1, Lhx6, Zfp953, Myoc, Ddx19a, Mettl13, Heyl, Klhdc4, Cog3, Ing1, Uxs1, Ceacam15, Csf2rb2, Rnf166, Mrgpra3, Ctdp1, Vps9d1,
Usp48, Foxd3, Setd7, Gramd1a, Rpusd3, Marchf2, Nkain2, Morn4, Atp2c1, Slc25a36, Zfp276, Mrgprb3, Adora1, Prss3, Gdnf, Zfp558, Ptafr, Kcnk10, Myom3, Tmem44, Fzd7, Fam227b, Rnf144a, Msc, Neu4,
Mrgprx2, Kcnj15, Trim67, Ablim2, Mrgpra2a, Samm50, Zfp994, Srl, Pkm, Zfp457, Tgfbrap1, P3h4, Alkbh5, Dusp9, Rgs2, Try4, Lrrc56, Eif3i, Zfy1, Mmp21, Iars1, Adgrg1, Lrrtm2, Qsox2, Zfp978,
Defb23, Zfp760, Mcm6, Prdm8, Crtam, Zbtb20, Sult1b1, Fut7, Zfp987, Zfp992, Pcsk5, Mrgprx1, Plekhf1, Gad1, Tmub1, Wdr18, Ubtd1, Slc4a1ap, Hp1bp3, Ngly1, Mat1a, Zfp995, Hrob, Ccdc177, Clxn,
Elovl7, Cd200r1, Rpp14, Arhgef16, Myrf, Ido2, Cdon, Slc23a2, Trpm2, Zfp36l1, Il3, Col1a1, Fstl4, Zfp991, Rhobtb1, Trim28, Tubb3, Trpv3, Or52d1, Lmo7, Tfap2c, Zfp945, Hnrnpf, Myh7b, Trim26,
Cnot1, Cog2, Ly86, Polk, Slfn3, Pgs1, Arhgef33, Pomt2, Ccdc159, Tmem9b, Rnps1, Sting1, Gtf2h2, Anks1, Trp63, Slc15a4, Zfp595, Tmem156, Nipsnap3b, Zfp738, Smad7, Calm1, Pknox1, Lrfn3, Ier3,
Misp3, Garre1, Zfp981, Slc29a3, Cdv3, Smpd3, Tmc5, Actn2, Garin1b, Sec61a1, Cxxc1, Csf2rb, Slc22a8, Rab11fip5, Rapgef5, Zfp990, Sh2d5, Tspan8, Mrgpra4, Hexd, Sec16a, Megf11, Spaca1, Ddx19b, Atp1a4,
Calcoco1, Rabgef1, Cyp2a22, Cox4i2, Xlr5b, C2cd4c, Lctl, Trmt1, Dstn, Zfp988, Atp2a2, Fam124a, Try5, Mms19, Eya2, Matcap2, Zfy2, Hs1bp3, Dpysl2, Kctd15, Pus1, Mrgprb5, Tmem205, Pdss1, Plcg1,
Pdcd2, Mrgpra1, Mrgpra6, Lims1, Etl4, Tab1, Mrgprb4, Cd200r4, Gorasp2, Nub1, Dtx2, Iqsec3, Timm23, Scube2, Sh2d4b, Armc9, Golt1a, Hsf4, C1qa, Tmem38a, Zfp993, Rnf103, Hhatl, Ninl, Zfp944,
Nqo2, Slc22a6, Klf4, Il20ra, Vps54, Mrgpra2b, Rhbdl1, Tmem242, Ano1, Myo1c, Slfn4, Entpd6, Bid, Pdlim7, Hyal1, Dhrs13, Pak1, Slbp, 1110032F04Rik, Socs5, Btaf1, Thap3, Mrgprb8, Cecr2, Gatad2a,
Ppp1r10, Ttc17, Scgb2a2, Mgat4d, Rnf31, Kalrn, Pdgfra, Clcn3, Hcfc1r1, Tie1, Gprin2, Morf4l1, Dll3, Pask, Zfp986, Zfp947, Smim7, Zfp946, Rex2, Afdn, Dtwd1, Cdca7, Mmp23, Adra2a, Nrp2,
Taar2, Zfp534, Tex22, Tfeb, Flvcr1, Rab3a, Mier2, Adar, Gadd45b, Foxred1, Josd1, Hoxb7, Clec4n, Brwd3, Pde6b, Adora2b, Slc8b1, Fkbp10, Klf13, Dpp4, Tmem120a, Krtap5-2, Zfp985, Ywhaz, Ceacam9,
Etfbkmt, Triobp, Cpne6, Smim14, Ubr2, Hpd, Prss1, Csnk1g2, Kcnn1, Six2, Slfn1, Tepsin, Syngr1, Gpx1, Myo15a, Ntn1, Unc13a, Sec61g, Dph1, Mc1r, Tmem184a, Trappc10, Ptpdc1, Abcd4, Tnfrsf13c,
Brms1l, Nr1i2, G0s2, Klhdc9, Pld6, Trim13, Chn1, Mov10l1, Pdk3, Rnf149, Fzd1, Jund, Flii, Psph, Atg16l1, Cd200r3, Adamts19, Inhbc, Lfng, Bcar3, Zfp942, Nos1, Agps, Frmd3, Zfp820,
Arl1, Cacna1c, Zfp979, Efcab5, Xlr5c, Fads6, Prss2, Akt2, Mlxip, Eif5b, Card11, Arhgap21
